microRNA set: estrogen metabolic process (GO:0008210)
Species: Homo sapiens
Database: miEAA, GO Annotations indirect mature

microRNAs (204):
hsa-let-7b-5p hsa-miR-103a-3p hsa-miR-107 hsa-miR-1178-3p hsa-miR-122-5p hsa-miR-1229-3p hsa-miR-1231 hsa-miR-124-3p hsa-miR-1248 hsa-miR-1277-5p hsa-miR-128-3p hsa-miR-1287-3p hsa-miR-129-5p hsa-miR-1292-3p hsa-miR-1302 hsa-miR-1304-3p hsa-miR-130b-3p hsa-miR-130b-5p hsa-miR-133a-3p hsa-miR-141-3p hsa-miR-142-3p hsa-miR-143-3p hsa-miR-148a-5p hsa-miR-148b-5p hsa-miR-155-5p
hsa-miR-15a-5p hsa-miR-15b-5p hsa-miR-16-5p hsa-miR-181a-2-3p hsa-miR-187-5p hsa-miR-190a-3p hsa-miR-193b-5p hsa-miR-195-5p hsa-miR-196a-3p hsa-miR-196b-5p hsa-miR-199a-5p hsa-miR-200a-3p hsa-miR-200b-3p hsa-miR-200c-3p hsa-miR-200c-5p hsa-miR-204-3p hsa-miR-204-5p hsa-miR-208a-5p hsa-miR-208b-5p hsa-miR-210-3p hsa-miR-211-5p hsa-miR-2110 hsa-miR-2115-5p hsa-miR-2117 hsa-miR-216a-5p
hsa-miR-216b-5p hsa-miR-221-3p hsa-miR-221-5p hsa-miR-223-5p hsa-miR-2392 hsa-miR-26b-5p hsa-miR-27a-3p hsa-miR-27b-3p hsa-miR-296-3p hsa-miR-297 hsa-miR-3120-5p hsa-miR-3128 hsa-miR-3129-3p hsa-miR-3148 hsa-miR-3149 hsa-miR-3150a-3p hsa-miR-3161 hsa-miR-3170 hsa-miR-3191-5p hsa-miR-3192-5p hsa-miR-320a-3p hsa-miR-324-5p hsa-miR-329-3p hsa-miR-335-5p hsa-miR-340-5p
hsa-miR-34a-5p hsa-miR-362-3p hsa-miR-3664-5p hsa-miR-3690 hsa-miR-374c-5p hsa-miR-376c-3p hsa-miR-3941 hsa-miR-3976 hsa-miR-409-3p hsa-miR-424-5p hsa-miR-4252 hsa-miR-4254 hsa-miR-4271 hsa-miR-4273 hsa-miR-4281 hsa-miR-4282 hsa-miR-4288 hsa-miR-429 hsa-miR-4294 hsa-miR-4298 hsa-miR-4314 hsa-miR-4318 hsa-miR-433-3p hsa-miR-4438 hsa-miR-4446-5p
hsa-miR-4455 hsa-miR-4484 hsa-miR-450a-2-3p hsa-miR-452-5p hsa-miR-4524a-5p hsa-miR-4524b-5p hsa-miR-4643 hsa-miR-4646-5p hsa-miR-4676-3p hsa-miR-4677-3p hsa-miR-4679 hsa-miR-4680-5p hsa-miR-4693-5p hsa-miR-4704-5p hsa-miR-4725-3p hsa-miR-4753-3p hsa-miR-4755-5p hsa-miR-4768-5p hsa-miR-4778-3p hsa-miR-4789-5p hsa-miR-4793-3p hsa-miR-484 hsa-miR-494-3p hsa-miR-497-5p hsa-miR-5006-3p
hsa-miR-5007-5p hsa-miR-500a-3p hsa-miR-501-3p hsa-miR-5011-5p hsa-miR-502-3p hsa-miR-503-5p hsa-miR-504-3p hsa-miR-508-5p hsa-miR-5088-3p hsa-miR-510-3p hsa-miR-510-5p hsa-miR-511-3p hsa-miR-511-5p hsa-miR-512-5p hsa-miR-513a-5p hsa-miR-513b-5p hsa-miR-516a-3p hsa-miR-516b-3p hsa-miR-518c-3p hsa-miR-541-5p hsa-miR-548an hsa-miR-548e-5p hsa-miR-5583-5p hsa-miR-5584-3p hsa-miR-567
hsa-miR-568 hsa-miR-5690 hsa-miR-574-5p hsa-miR-599 hsa-miR-603 hsa-miR-619-5p hsa-miR-623 hsa-miR-627-3p hsa-miR-631 hsa-miR-632 hsa-miR-646 hsa-miR-6506-5p hsa-miR-6509-3p hsa-miR-6512-3p hsa-miR-655-3p hsa-miR-656-3p hsa-miR-6720-5p hsa-miR-6728-3p hsa-miR-6749-5p hsa-miR-6760-3p hsa-miR-6763-5p hsa-miR-6768-3p hsa-miR-6780b-5p hsa-miR-6804-3p hsa-miR-6809-3p
hsa-miR-6810-5p hsa-miR-6830-3p hsa-miR-6832-3p hsa-miR-6833-3p hsa-miR-6838-5p hsa-miR-6849-3p hsa-miR-6855-5p hsa-miR-6857-5p hsa-miR-6867-5p hsa-miR-6874-3p hsa-miR-6875-3p hsa-miR-6885-3p hsa-miR-6888-3p hsa-miR-6890-5p hsa-miR-7156-5p hsa-miR-7162-5p hsa-miR-766-3p hsa-miR-7703 hsa-miR-7977 hsa-miR-8066 hsa-miR-8068 hsa-miR-8073 hsa-miR-8084 hsa-miR-8485 hsa-miR-877-3p
hsa-miR-890 hsa-miR-892a hsa-miR-892c-3p hsa-miR-92a-3p
